Relations of Homo sapiens PRELID1 in MSigDB transcription factor motif sets, through Pathway Commons

PRELID1 has its expression controlled by ARNT; ATF2; CREB1; ELK1; GATA1; LEF1; LMO2; MYC; NFIL3; PITX2; TCF3; XBP1.